Organism: Drosophila melanogaster
Source: Gene Ontology annotations
Aspect: biological process
Evidence codes: IMP mutant phenotype

Genes annotated directly (1):
- Snap29 (Synaptosomal-associated protein 29kDa): involved in, IMP PMID:25551675

Further genes annotated to more specific terms (15):
Akt, CG15537, Cph, cpx, Erk7, Fam92, GABA-B-R2, InR, Lst, mir-1000, mir-8, NFAT, PK1-R, Rap1, sky

GO term: negative regulation of secretion by cell
Any process that stops, prevents or reduces the frequency, rate or extent of secretion by cell.
Identifier: GO:1903531
Synonyms: down regulation of cellular secretion; down regulation of secretion by cell; down-regulation of cellular secretion; down-regulation of secretion by cell; downregulation of cellular secretion; downregulation of secretion by cell
Parent terms: is a negative regulation of cellular process; is a negative regulation of secretion; is a regulation of secretion by cell
Regulates: negatively regulates secretion by cell
Child terms with annotated genes: negative regulation of glutamate secretion (1); negative regulation of exocytosis (3); negative regulation of hormone secretion (7); negative regulation of neurotransmitter secretion (3); negative regulation of protein secretion (4)
